Organism: Mus musculus
Source: Mouse Genome Informatics, Mammalian Phenotype annotations of single-gene genotypes

Genes whose perturbation gives this phenotype (8):
- Coro1c (coronin, actin binding protein 1C): Coro1c<tm1a(KOMP)Wtsi>/Coro1c<tm1a(KOMP)Wtsi>
- Ehbp1l1 (EH domain binding protein 1-like 1): Ehbp1l1<tm1a(EUCOMM)Wtsi>/Ehbp1l1<tm1a(EUCOMM)Wtsi>
- Hes1 (hes family bHLH transcription factor 1): Hes1<tm1Fgu>/Hes1<tm1Fgu> PMID:14702043
- Rala (Ras like proto-oncogene A): Rala<tm1a(EUCOMM)Wtsi>/Rala<tm1a(EUCOMM)Wtsi>
- Shh (sonic hedgehog signaling molecule): Shh<tm1(EGFP/cre)Cjt>/Shh<tm1(EGFP/cre)Cjt> PMID:28432216
- Thbs1 (thrombospondin 1): Thbs1<tm1Hyn>/Thbs1<tm1Hyn> PMID:9657149
- Trappc9 (trafficking protein particle complex 9): Trappc9<tm1a(EUCOMM)Wtsi>/Trappc9<tm1a(EUCOMM)Wtsi>
- Zmynd11 (zinc finger, MYND domain containing 11): Zmynd11<em1(IMPC)Wtsi>/Zmynd11<em1(IMPC)Wtsi>

Phenotype: abnormal cystic duct morphology
any structural anomaly of the tubular structure that conducts gall bladder contents from the gall bladder to the common bile duct
Identifier: MP:0009493
Synonyms: abnormal cystic gall duct morphology; abnormal ductus cysticus morphology
Parent terms: is a abnormal gallbladder morphology; is a abnormal extrahepatic bile duct morphology
